microRNA set: positive regulation of relaxation of smooth muscle (GO:1901082)
Species: Mus musculus
Database: miEAA, GO Annotations indirect mature

microRNAs (1):
- mmu-miR-17-3p
